Organism: Mus musculus
Source: Alliance of Genome Resources curated wild-type expression
Aspect: anatomical structure

Genes expressed here (110):
- Abcf1 (ATP-binding cassette, sub-family F member 1): (TS28, knock-in reporter) PMID:28542262
- Adh1 (alcohol dehydrogenase 1 (class I)): (TS26, RNA in situ) PMID:16047160
- Ager (advanced glycosylation end product-specific receptor): (TS24, immunohistochemistry) PMID:19679874
- Anxa8 (annexin A8): (TS28, RNA in situ) PMID:17082908
- Arhgef12 (Rho guanine nucleotide exchange factor 12): (TS27, immunohistochemistry) PMID:14513355; (TS28, immunohistochemistry) PMID:14513355
- Arl3 (ADP-ribosylation factor-like 3): (TS24, immunohistochemistry) PMID:30952667; (TS22, immunohistochemistry) PMID:30952667; 1 more
- Bcam (basal cell adhesion molecule): (TS24, immunohistochemistry) PMID:35969606
- Bcl11a (BCL11 transcription factor A): (TS26, immunohistochemistry) PMID:29044125; (TS24, immunohistochemistry) PMID:29044125; 2 more
- Bcl11b (B cell leukemia/lymphoma 11B): (TS28, immunohistochemistry) PMID:17631058; (TS26, immunohistochemistry) PMID:29044125
- Bmp6 (bone morphogenetic protein 6): (TS27, immunohistochemistry) PMID:8421061
- Ccl17 (C-C motif chemokine ligand 17): (TS26, immunohistochemistry) PMID:30341279
- Ccl9 (C-C motif chemokine ligand 9): (TS26, immunohistochemistry) PMID:25209981; (TS25, immunohistochemistry) PMID:25209981
- Cd44 (CD44 antigen): (TS28, immunohistochemistry) PMID:15854028
- Cdh1 (cadherin 1): (TS27, immunohistochemistry) PMID:3539943; (TS28, immunohistochemistry) PMID:23108156
- Cdh3 (cadherin 3): (TS27, immunohistochemistry) PMID:3539943
- Celsr1 (cadherin, EGF LAG seven-pass G-type receptor 1): (TS23, immunohistochemistry) PMID:36712970
- Cers2 (ceramide synthase 2): (TS26, RNA in situ) PMID:23689133
- Col17a1 (collagen, type XVII, alpha 1): (TS28, immunohistochemistry) PMID:8707838; (TS27, immunohistochemistry) PMID:8707838
- Col28a1 (collagen, type XXVIII, alpha 1): (TS28, immunohistochemistry) PMID:20830809
- Crb1 (crumbs family member 1, photoreceptor morphogenesis associated): (TS27, RNA in situ) PMID:14684155
- Crebbp (CREB binding protein): (TS26, immunohistochemistry) PMID:10610021
- Ctnnb1 (catenin beta 1): (TS26, immunohistochemistry) PMID:17654715
- Dct (dopachrome tautomerase): (TS24, immunohistochemistry) PMID:16029418
- Dsg1a (desmoglein 1 alpha): (TS26, immunohistochemistry) PMID:36495876
- E2f2 (E2F transcription factor 2): (TS26, RNA in situ) PMID:9149906; (TS24, RNA in situ) PMID:9149906; 1 more
- E2f4 (E2F transcription factor 4): (TS26, RNA in situ) PMID:9149906; (TS23, RNA in situ) PMID:9149906
- Edar (ectodysplasin-A receptor): (TS23, RNA in situ) PMID:10431242
- Egfr (epidermal growth factor receptor): (TS26, knock-in reporter) PMID:7618085
- Elf5 (E74-like factor 5): (TS26, immunohistochemistry) PMID:39752333
- Ep300 (E1A binding protein p300): (TS26, immunohistochemistry) PMID:10610021
- Epha1 (Eph receptor A1): (TS26, RNA in situ) PMID:11519828
- Ezh2 (enhancer of zeste 2 polycomb repressive complex 2 subunit): (TS27, immunohistochemistry) PMID:19303854; (TS26, immunohistochemistry) PMID:19303854; 1 more
- Fgfbp1 (fibroblast growth factor binding protein 1): (TS27, RNA in situ) PMID:9178765; (TS28, RNA in situ) PMID:9178765
- Flg (filaggrin): (TS26, RNA in situ) PMID:8991098
- Fosb (Fos B proto-oncogene, AP-1 transcription factor subunit): (TS25, immunohistochemistry) PMID:8668344
- Fosl2 (fos-like antigen 2): (TS27, immunohistochemistry) PMID:7700631
- Foxi3 (forkhead box I3): (TS24, immunohistochemistry) PMID:34432485
- Fzd6 (frizzled class receptor 6): (TS23, immunohistochemistry) PMID:36712970
- Gclc (glutamate-cysteine ligase, catalytic subunit): (TS26, immunohistochemistry) PMID:11933164
- Gja1 (gap junction protein, alpha 1): (TS26, immunohistochemistry) PMID:7889986; (TS28, immunohistochemistry) PMID:7889986
- Gja5 (gap junction protein, alpha 5): (TS28, immunohistochemistry) PMID:7889986
- Gjb3 (gap junction protein, beta 3): (TS26, immunohistochemistry) PMID:7889986
- Gjc1 (gap junction protein, gamma 1): (TS26, immunohistochemistry) PMID:7889986
- Hmgb1 (high mobility group box 1): (TS24, immunohistochemistry) PMID:19679874
- Hmgn1 (high mobility group nucleosomal binding domain 1): (TS28, immunohistochemistry) PMID:19303948
- Hoxd11 (homeobox D11): (TS26, RNA in situ) PMID:7779685; (TS27, RNA in situ) PMID:7779685; 1 more
- Hoxd9 (homeobox D9): (TS28, RNA in situ) PMID:7779685; (TS27, RNA in situ) PMID:7779685; 1 more
- Htra1 (HtrA serine peptidase 1): (TS26, immunohistochemistry) PMID:14973287
- Icam1 (intercellular adhesion molecule 1): (TS26, immunohistochemistry) PMID:19414552
- Igf1r (insulin-like growth factor I receptor): (TS27, immunohistochemistry) PMID:14513355
- Itga2 (integrin alpha 2): (TS26, immunohistochemistry) PMID:7521231
- Itga3 (integrin alpha 3): (TS24, immunohistochemistry) PMID:15361520; (TS22, immunohistochemistry) PMID:15361520; 2 more
- Itga6 (integrin alpha 6): (TS27, immunohistochemistry) PMID:9151677; (TS28, immunohistochemistry) PMID:23954751; 1 more
- Itgb4 (integrin beta 4): (TS25, immunohistochemistry) PMID:23571213; (TS22, immunohistochemistry) PMID:24075906; 5 more
- Jag2 (jagged 2): (TS23, RNA in situ) PMID:9315665; (TS23, immunohistochemistry) PMID:9315665
- Jun (Jun proto-oncogene, AP-1 transcription factor subunit): (TS27, immunohistochemistry) PMID:19303854
- Jund (jun D proto-oncogene, AP-1 transcription factor subunit): (TS27, immunohistochemistry) PMID:19303854
- Kdf1 (keratinocyte differentiation factor 1): (TS24, immunohistochemistry) PMID:24075906; (TS26, RNA in situ) PMID:24075906; 1 more
- Krt10 (keratin 10): (TS28, immunohistochemistry) PMID:29044125; (TS26, immunohistochemistry) PMID:29044125
- Krt14 (keratin 14): (TS22, immunohistochemistry) PMID:24075906; (TS22, immunohistochemistry) PMID:20147965; 29 more
- Krt15 (keratin 15): (TS23, immunohistochemistry) PMID:21373883; (TS22, immunohistochemistry) PMID:21373883; 8 more
- Krt19 (keratin 19): (TS27, immunohistochemistry) PMID:31410202
- Krt20 (keratin 20): (TS27, immunohistochemistry) PMID:23948231; (TS28, immunohistochemistry) PMID:20830809
- Krt36 (keratin 36): (TS27, immunohistochemistry) PMID:10571739
- Krt5 (keratin 5): (TS23, immunohistochemistry) PMID:29518391; (TS27, immunohistochemistry) PMID:19303854; 7 more
- Krt75 (keratin 75): (TS28, immunohistochemistry) PMID:19270025
- Krt8 (keratin 8): (TS27, immunohistochemistry) PMID:23948231; (TS26, immunohistochemistry) PMID:23948231
- Lef1 (lymphoid enhancer binding factor 1): (TS27, immunohistochemistry) PMID:17335794; (TS24, immunohistochemistry) PMID:23652796
- Lgals7 (lectin, galactose binding, soluble 7): (TS24, RNA in situ) PMID:10410902
- Lgr4 (leucine-rich repeat-containing G protein-coupled receptor 4): (TS24, RNA in situ) PMID:24680895
- Lgr6 (leucine-rich repeat-containing G protein-coupled receptor 6): (TS24, RNA in situ) PMID:24680895
- Lmo4 (LIM domain only 4): (TS28, knock-in reporter) PMID:15805422; (TS28, immunohistochemistry) PMID:15805422
- Loricrin (loricrin cornified envelope precursor protein): (TS26, RNA in situ) PMID:8991098
- Megf9 (multiple EGF-like-domains 9): (TS27, immunohistochemistry) PMID:16981854
- Mfge8 (milk fat globule EGF and factor V/VIII domain containing): (TS27, RNA in situ) PMID:15951990; (TS24, immunohistochemistry) PMID:15951990; 4 more
- Mir203 (microRNA 203): (TS28, RNA in situ) PMID:23571213
- Mir34a (microRNA 34a): (TS27, RNA in situ) PMID:20090763
- Mir34c (microRNA 34c): (TS27, RNA in situ) PMID:20090763
- Mki67 (antigen identified by monoclonal antibody Ki 67): (TS23, immunohistochemistry) PMID:10934043; (TS24, immunohistochemistry) PMID:10934043; 10 more
- Msi1 (musashi RNA-binding protein 1): (TS27, immunohistochemistry) PMID:16400011; (TS26, immunohistochemistry) PMID:16400011
- Ncam1 (neural cell adhesion molecule 1): (TS26, immunohistochemistry) PMID:23948231
- Ndel1 (nudE neurodevelopment protein 1 like 1): (TS25, immunohistochemistry) PMID:21844209
- Notch1 (notch 1): (TS26, RNA in situ) PMID:22330335; (TS23, immunohistochemistry) PMID:9315665
- Ntf3 (neurotrophin 3): (TS23, knock-in reporter) PMID:8982156; (TS25, knock-in reporter) PMID:8982156
- Nusap1 (nucleolar and spindle associated protein 1): (TS28, immunohistochemistry) PMID:20807801
- Pafah1b1 (platelet-activating factor acetylhydrolase, isoform 1b, subunit 1): (TS25, immunohistochemistry) PMID:21844209
- Pax3 (paired box 3): (TS24, immunohistochemistry) PMID:16029418
- Pcna (proliferating cell nuclear antigen): (TS26, immunohistochemistry) PMID:10984614; (TS26, immunohistochemistry) PMID:8991098
- Ptch1 (patched 1): (TS26, knock-in reporter) PMID:18262513
- Ptgs2 (prostaglandin-endoperoxide synthase 2): (TS23, immunohistochemistry) PMID:14632179
- Rara (retinoic acid receptor, alpha): (TS27, immunohistochemistry) PMID:17082908; (TS28, immunohistochemistry) PMID:17082908
- Rnaseh2a (ribonuclease H2, large subunit): (TS28, immunohistochemistry) PMID:22579044
- Rnaseh2b (ribonuclease H2, subunit B): (TS28, immunohistochemistry) PMID:22579044
- Rnaseh2c (ribonuclease H2, subunit C): (TS28, immunohistochemistry) PMID:22579044
- Sebox (SEBOX homeobox): (TS27, RNA in situ) PMID:10922053
- Sfn (stratifin): (TS26, RNA in situ) PMID:24075906
- Slc2a1 (solute carrier family 2 (facilitated glucose transporter), member 1): (TS26, immunohistochemistry) PMID:36495876
- Smarcad1 (SNF2 related chromatin remodeling ATPase with DExD box 1): (TS26, knock-in reporter) PMID:1489724; (TS26, RNA in situ) PMID:1489724
- Snai2 (snail family zinc finger 2): (TS27, immunohistochemistry) PMID:20147965; (TS22, immunohistochemistry) PMID:20147965; 1 more
- Sox2 (SRY (sex determining region Y)-box 2): (TS26, immunohistochemistry) PMID:23948231; (TS24, immunohistochemistry) PMID:23948231; 1 more
- Stx19 (syntaxin 19): (TS27, RNA in situ) PMID:16420529
- Tbx3 (T-box 3): (TS25, immunohistochemistry) PMID:28205312; (TS22, immunohistochemistry) PMID:28205312; 1 more
- Tcf12 (transcription factor 12): (TS26, RNA in situ) PMID:36330928
- Tcf3 (transcription factor 3): (TS26, RNA in situ) PMID:36330928
- Tcf4 (transcription factor 4): (TS26, RNA in situ) PMID:36330928
- Tfdp1 (transcription factor Dp 1): (TS26, RNA in situ) PMID:9149906; (TS23, RNA in situ) PMID:9149906
- Trp63 (transformation related protein 63): (TS26, immunohistochemistry) PMID:24075906; (TS27, immunohistochemistry) PMID:15361520; 5 more
- Vangl2 (VANGL planar cell polarity 2): (TS23, immunohistochemistry) PMID:36712970
- Wbp2 (WW domain binding protein 2): (TS28, immunohistochemistry) PMID:28332498; (TS27, immunohistochemistry) PMID:28332498
- Yap1 (yes-associated protein 1): (TS27, immunohistochemistry) PMID:28332498; (TS28, immunohistochemistry) PMID:28332498

Structure: epidermis basal layer
Identifier: EMAPA:32779
Parent terms: part of epidermis
